# anchoring junction

Organism: Sus scrofa
Source: Gene Ontology annotations
Aspect: cellular component
Further genes annotated only to more specific terms: 460
Evidence codes: IEA electronic annotation; ISS sequence or structural similarity

A cell junction that mechanically attaches a cell (and its cytoskeleton) to neighboring cells or to the extracellular matrix.

Genes annotated directly (1):
- PECAM1 (platelet and endothelial cell adhesion molecule 1): located in, IEA; ISS

Genes annotated directly: located in, IEA (61):
- TRIP6 (thyroid hormone receptor interactor 6)
- CDK5RAP1 (CDK5 regulatory subunit associated protein 1)
- AMOT (angiomotin)
- CLCA2 (chloride channel accessory 2)
- DSTYK (dual serine/threonine and tyrosine protein kinase)
- AJUBA (ajuba LIM protein)
- PTPRU (protein tyrosine phosphatase receptor type U)
- WWP1 (WW domain containing E3 ubiquitin protein ligase 1)
- BAIAP2L2 (BAR/IMD domain containing adaptor protein 2 like 2)
- PRX (periaxin)
- CD53 (CD53 molecule)
- FER (FER tyrosine kinase)
- CADM3 (cell adhesion molecule 3)
- FAT2 (FAT atypical cadherin 2)
- TBC1D2B (TBC1 domain family member 2B)
- RAPGEF2 (Rap guanine nucleotide exchange factor 2)
- XIRP2 (xin actin binding repeat containing 2)
- CTNND2 (catenin delta 2)
- DLG1 (discs large MAGUK scaffold protein 1)
- DLG5 (discs large MAGUK scaffold protein 5)
- CTNNA3 (catenin alpha 3)
- SNTB1 (syntrophin beta 1)
- CDC42BPB (CDC42 binding protein kinase beta)
- AMOTL1 (angiomotin like 1)
- PKP4 (plakophilin 4)
- PKP2 (plakophilin 2)
- JAML (junction adhesion molecule like)
- CD99L2 (CD99 molecule like 2)
- FBP2 (fructose-bisphosphatase 2)
- FERMT3 (FERM domain containing kindlin 3)
- FERMT2 (FERM domain containing kindlin 2)
- WTIP (WT1 interacting protein)
- MAPK3 (mitogen-activated protein kinase 3)
- ADA (adenosine deaminase)
- DPP4 (dipeptidyl peptidase 4)
- ARHGAP21 (Rho GTPase activating protein 21)
- FYB1 (FYN binding protein 1)
- FERMT1 (FERM domain containing kindlin 1)
- HMCN1 (hemicentin 1)
- LIMD1 (LIM domain containing 1)
- SORBS3 (sorbin and SH3 domain containing 3)
- KRIT1 (KRIT1 ankyrin repeat containing)
- KDR (kinase insert domain receptor)
- CDHR2 (cadherin related family member 2)
- CLDND1 (claudin domain containing 1)
- PCDH12 (protocadherin 12)
- KCND2 (potassium voltage-gated channel subfamily D member 2)
- DNMBP (dynamin binding protein)
- CLIC4 (chloride intracellular channel 4)
- PKN2 (protein kinase N2)
- PACSIN2 (protein kinase C and casein kinase substrate in neurons 2)
- LPP (LIM domain containing preferred translocation partner in lipoma)
- FCHSD2 (FCH and double SH3 domains 2)
- SCN5A (sodium voltage-gated channel alpha subunit 5)
- SNTB2 (syntrophin beta 2)
- PTK7 (protein tyrosine kinase 7 (inactive))
- ADGRL3 (adhesion G protein-coupled receptor L3)
- DBN1 (drebrin 1)
- ARHGAP24 (Rho GTPase activating protein 24)
- MIP (major intrinsic protein of lens fiber)
- PTPRJ (protein tyrosine phosphatase receptor type J)

Genes annotated directly: located in, ISS; IEA (4):
- JUP (junction plakoglobin)
- GJA1 (gap junction protein alpha 1)
- CXCR4 (C-X-C motif chemokine receptor 4)
- DUOX2 (dual oxidase 2)

Identifier: GO:0070161
Synonyms: anchoring cell junction
Parent terms: is a cell junction
Child terms with annotated genes: cell-cell junction (400); cell-substrate junction (134)
